Set: Pseudohypoparathyroidism type 1B ORPHA:94089
Species: Homo sapiens
Database: Enrichr library Orphanet Augmented 2021
Set type: genes associated with a disease
Resource: http://www.orphadata.org/

Genes (102):
LENG8, RNF44, RAB11B, SYNGAP1, PABPN1, FBRSL1, NCOA6, CTDNEP1, CRTC1, CAMTA2, TAF4, CIC, PACS1, VAMP2, PCBP1, SAMD4B, WIZ, PABIR2, BRD4, PCBP2, GSK3A, DVL3, TNPO2, DENND4B, ANKRD11,
CIZ1, INPPL1, KCTD13, CNOT3, BAZ2A, SF1, PPDPF, TMEM94, GDI1, PABPC1L, BICRA, MLLT1, SLC35E2B, PTPN23, RERE, POM121, ZMIZ2, MINK1, RAB11FIP3, MAPK8IP3, SYMPK, PTOV1, ATN1, ZNF384, CHERP,
TAF6, POM121C, GNB1, RNF208, HNRNPUL1, HNRNPD, POLR2A, PRKACA, STX16, TAF1C, SNRNP70, AC138969, ULK1, NPIPA1, ATXN2L, FUS, CSNK1D, USP21, SMG7, PIP5K1C, SGSM2, CPSF7, BTBD2, ZFAND3, MAN2A2,
PBX2, ZNF865, HNRNPA3, TNK2, SP2, HNRNPUL2, PI4KA, FBRS, KMT2B, SUGP2, GNAS, POGZ, HNRNPH3, ARHGAP33, PRRC2B, MGRN1, PRR14, NCOR2, FAM193B, GIT1, ZNF580, DLGAP4, SETD1B, PRR12, SIN3B,
SRRM2, MBD6
